Disease: renal cysts and diabetes syndrome
Species: Mus musculus
Database: Alliance of Genome Resources disease annotations
Description: A maturity-onset diabetes of the young characterized by abnormal renal development resuting in non-diabetic kidney disease and diabetes that has material basis in mutation in the HNF1B gene on chromosome 17q12.
Identifier: DOID:0111101
Synonyms: ADTKD3; atypical familial juvenile hyperuricemic nephropathy; atypical FJHN; CAKUT WITH DIABETES; CONGENITAL ANOMALIES OF THE KIDNEY AND URINARY TRACT WITH DIABETES; familial hypoplastic glomerulocystic kidney
Parent terms: is a maturity-onset diabetes of the young; is a autosomal dominant tubulointerstitial kidney disease; is a cystic kidney disease; is a central nervous system disease
Evidence codes: IEA electronic annotation

Associated genes (1):
- Hnf1b (HNF1 homeobox B): implicated via orthology, IEA based on HNF1B (Hsa)
